Organism: Homo sapiens
Source: Enrichr library DisGeNET
Set type: genes associated with a disease
Resource: https://www.disgenet.org

Genes (11):
ADGRV1, SCN1A, STXBP1, COG2, MAPK10, SCN8A, CHD2, GABRB3, KCNQ2, GNAO1, DNM1

Gene set: Generalized tonic seizures
